# MP_SHORT_TONGUE

Organism: Mus musculus
Source: MSigDB 2026.2.Mm, Mammalian Phenotype Ontology

decreased length of the mobile mass of muscular tissue and surrounding epithelial tissue occupying the cavity of the mouth and forming part of the floor

Members (8):
Cyp51, Bdnf, Morc2a, Pitx1, Sh3pxd2a, B9d2, Prickle1, Satb2

Exact source: MP:0020301
